GO term: metallodipeptidase activity
Species: Rattus norvegicus
Database: Gene Ontology annotations
Description: Catalysis of the hydrolysis of a dipeptide by a mechanism in which water acts as a nucleophile, one or two metal ions hold the water molecule in place, and charged amino acid side chains are ligands for the metal ions.
Identifier: GO:0070573
Synonyms: metallo-exo-dipeptidase activity; metalloexodipeptidase activity
Parent terms: is a metalloexopeptidase activity; is a dipeptidase activity
Aspect: molecular function
Evidence codes: IBA biological aspect of ancestor; IEA electronic annotation; ISO sequence orthology; ISS sequence or structural similarity

Genes annotated directly (9):
- Dpep1 (dipeptidase 1): enables, IEA; ISS; ISO
- Cpq (carboxypeptidase Q): enables, IEA; ISS; IBA; ISO
- Dpep2 (dipeptidase 2): enables, IEA
- Mep1a (meprin A subunit alpha): enables, ISO
- Cndp1 (carnosine dipeptidase 1): enables, IEA; ISS (has input carnosine zwitterion); ISO
- Adam17 (ADAM metallopeptidase domain 17): enables, ISO
- Ace (angiotensin I converting enzyme): enables, ISS; ISO
- Cndp2 (carnosine dipeptidase 2): enables, IEA; ISS; ISO
- Adam10 (ADAM metallopeptidase domain 10): enables, ISO
